Organism: Mus musculus
Source: MSigDB 2026.2.Mm, GO biological process

Members (18):
Atad5, Cd28, Cd40, Foxp3, Gm42742, Hspd1, Ifng, Il2, Il27ra, Il4, Mlh1, Msh2, Ndfip1, Paxip1, Pms2, Ptprc, Slc15a4, Tbx21

Set: GOBP_ISOTYPE_SWITCHING_TO_IGG_ISOTYPES
isotype switching to IgG isotypes
Exact source: GO:0048291
